pontocerebellar hypoplasia type 10
Homo sapiens, Alliance of Genome Resources disease annotations

A pontocerebellar hypoplasia that is characterized by severe developmental delays, progressive microcephaly, spasticity and seizure, has material basis in autosomal recessive inheritance of mutation in the CLP1 gene.

Identifier: DOID:0060279
Synonyms: PCH10
Parent terms: is a pontocerebellar hypoplasia
Evidence codes: IAGP association of genotype and phenotype; IEA electronic annotation

Associated genes (1):
- CLP1 (cleavage factor polyribonucleotide kinase subunit 1): implicated, IAGP | implicated via orthology, IEA based on Clp1 (Mmu), cbc (Dme)
